# HCC1359

Organism: Homo sapiens
Source: Enrichr library DepMap WG CRISPR Screens Broad CellLines 2019
Set type: genes whose CRISPR knockout reduces the fitness of a cancer cell line
Resource: https://depmap.org/

Genes (238):
SNX32 CDK4 NAA40 SLC35B2 RNH1 PLAAT5 DDX19B DIDO1 FBXO42 PEF1 FOXM1 CEP55 NSRP1 NAALADL1 SAP130 MZF1 PRODH COMT CENPP CD2BP2 MAP3K11 FLII CASC3 PPP1R14B GANAB
DPPA5 RCOR2 PDCD6IP UBE2C CSH2 TSC22D2 CARM1 PLEKHN1 BRD2 SDF2L1 FAM89B SCGB2A1 CDRT15P3 USH1G SLC22A25 FITM2 PALB2 CDS2 KCNK4 TSSK3 SLC25A37 STN1 ASPM UQCC1 PSG8
ZNF33B NPIPB5 NPAS4 SMARCA5 ERCC4 CWC25 FOSL1 DPF2 JUN ZNRD2 OR1E2 UBE2G2 PPME1 PABIR1 C3orf38 UBE2O SIPA1 MEMO1 UBE2S MUS81 KRTCAP2 CKAP2 GPR137 PPP2R2A NGDN
BATF2 LRP5L PSMD9 NPIPB6 IGSF3 DOLPP1 CCP110 PYGM LCN10 C19orf25 RELA CYP4F11 FIS1 MSRB1 LIG1 DERL2 ESRRA MAP4K2 USP18 IDH3A VPS4A PFDN4 DDN YPEL3 DPPA2
TMEM82 ELOVL1 KIF20A BRIP1 CCDC85B SUCO KPNA6 MYD88 SPDYC RFC1 POLQ ARMC6 PRDX1 CABP4 HS6ST1 ESCO2 CUL7 KRTAP5-9 BTF3 ARF6 PDS5A SNAP29 BPTF ZBTB7A ZBTB39
KRTDAP H2BC18 POLR1G SPAG5 NUDT22 H3-3B ESPN GPI SUDS3 ITGAV VPS37C ARMC5 LARP1 BBLN EHBP1L1 EP300 KCNK7 ZNF629 HNRNPCL1 C16orf86 CTAGE9 SMUG1 ATP5F1A LIN54 LTBP3
BRAT1 SGPP1 C11orf68 HCRTR1 SPECC1L ZNF174 PACS1 GSC2 ATP1B3 LRRC32 FBXW12 LCMT1 SP2 RFFL SDHAF1 UQCC3 GOLGA8N FAAP20 KCTD10 IL1R1 CHLSN UTP6 KDSR TMEM240 EIF3J
NDUFS8 TAF1A EPC2 INO80B SPDYE1 ABCG1 ZC3H10 SCYL1 FGFR1 METTL23 UQCC2 TWF1 HNRNPUL2 DPH5 TM7SF2 DMRTA2 RPUSD3 VCPIP1 SYT15 PRAMEF5 FIBP PCNX3 CA5A SCGB1D1 AAAS
NPIPA5 YPEL1 NAGLU DIAPH3 UBIAD1 HSD11B1L VWA1 AIFM3 AHCYL1 AIP CDC42BPG CAPN1 RILPL2 TRNP1 MRPS30 RNF181 RPL13A SYVN1 LENG1 BSCL2 NFATC2IP UCHL5 WDTC1 PAPOLA CS
CHP1 BICDL2 USP19 BRMS1 GTF2H2 GGT1 DPH2 NCOA4 OPA1 ATMIN LIN37 MEN1 OSBP
